Organism: Bos taurus
Source: Gene Ontology annotations
Aspect: molecular function
Evidence codes: IBA biological aspect of ancestor; IEA electronic annotation; ISS sequence or structural similarity

Genes annotated directly (2):
- QPCT: enables, IEA; ISS; IBA
- QPCTL: enables, IEA; ISS; IBA

GO term: glutaminyl-peptide cyclotransferase activity
Catalysis of the reaction: N-terminal L-glutaminyl-[peptide] = N-terminal 5-oxo-L-prolyl-[peptide] + NH4+.
Identifier: GO:0016603
Parent terms: is a aminoacyltransferase activity; is a catalytic activity, acting on a protein
